Set: BLOOD MODULE 2 3 ERYTHROCYTES
Species: Homo sapiens
Database: SignatureDB (Staudt laboratory)

Genes (114):
- ADIPOR1
- AHSP
- ANK1
- ASCC2
- BACE2
- BAG1
- BCL2L1
- BOLA2
- R3HDM4
- MIMS2
- WWC2-AS2
- TRAPPC14
- CA1
- CARM1
- CCDC15
- BICDL2
- CDC34
- CHPT1
- CISD2
- CREB3L2
- CTNNAL1
- DBF4B
- DCAF12
- DERL3
- DPCD
- DRD2
- E2F2
- DMTN
- VCF1
- TENT5C
- FBXO7
- FECH
- FGL1
- GSEC
- FOXO3
- GABARAPL2
- GFER
- GIT1
- GLRX5
- GMPR
- GPNMB
- GSPT1
- GSS
- GTSE1
- GUK1
- GYPC
- HAGH
- HBA1
- HBG2
- HBM
- HCN4
- HDGF
- HLA-DRB6
- HMBS
- IGF2BP2
- ISCA1
- KLF1
- LOC100129250
- LOC100134229
- LOC100287902
- LOC100505570
- LOC390705
- LOC643988
- MAP2K3
- MARCHF8
- MARK3
- MGC72080
- MKRN1
- MPP1
- MXI1
- MYL4
- MYOM3
- NEDD4L
- NPRL3
- NSUN3
- NUDT4
- OR2W3
- PAPSS2
- PINK1
- PIP4K2A
- PITHD1
- PLAAT3
- PPM1A
- PSMF1
- RAB2B
- RAD23A
- RIOK3
- RMND5A
- RNF10
- SELENBP1
- SESN3
- SLC14A1
- SLC1A5
- SLC25A37
- SLC25A39
- SLC4A1
- SLC6A8
- SNCA
- STRADB
- SWT1
- TBXA2R
- THAP4
- TMEM120B
- TMOD1
- TNS1
- TRIM58
- TSPAN5
- UBXN6
- WFDC2
- YIPF6
- YPEL3
- ZDHHC2
- ZER1
- ZNF789
